# HP_DECREASED_ACHILLES_REFLEX

Organism: Homo sapiens
Source: MSigDB 2026.2.Hs, Human Phenotype Ontology

Decreased Achilles reflex. Decreased intensity of the Achilles reflex (also known as the ankle jerk reflex), which can be elicited by tapping the tendon is tapped while the foot is dorsiflexed. [https://orcid.org/0000-0002-0736-9199]

Members (14):
- MTPAP (mitochondrial poly(A) polymerase)
- ADSS1 (adenylosuccinate synthase 1)
- FBXO38 (F-box protein 38)
- RAB3A (RAB3A, member RAS oncogene family)
- DYSF (dysferlin)
- MPV17 (mitochondrial inner membrane protein MPV17)
- PNPLA6 (patatin like domain 6, lysophospholipase)
- GDAP1 (ganglioside induced differentiation associated protein 1)
- IBA57 (iron-sulfur cluster assembly factor IBA57)
- COX18 (cytochrome c oxidase assembly factor COX18)
- BICD2 (BICD cargo adaptor 2)
- LDB3 (LIM domain binding 3)
- PDK3 (pyruvate dehydrogenase kinase 3)
- BAG3 (BAG cochaperone 3)

Exact source: HP:0009072
